Organism: Homo sapiens
Source: Rat Genome Database disease ontology annotations
Evidence codes: EXP inferred from experiment; IAGP association of genotype and phenotype; ISS sequence or structural similarity

Genes annotated directly (1):
- POLH (DNA polymerase eta): EXP from CTD; IAGP from ClinVar; IAGP from OMIM; 9 more

Disease: xeroderma pigmentosum variant type
A xeroderma pigmentosum characterized by normal DNA excision repair, but defective postreplication repair that has material basis in mutations in the POLH gene on chromosome 6p21.1.
Identifier: DOID:0110847
Synonyms: Photosensitivity with defective DNA synthesis; Xeroderma pigmentosum with normal DNA repair rates; XPV
Parent terms: is a xeroderma pigmentosum
